Organism: Mus musculus
Source: singleCellBase
Tissue: Epithelium

Markers, PMID 33378681 (4):
Napsa, Cd209a, Traf1, Flt3

Cell type: Dendritic cells, Epithelium
Papers: Aging-Associated Alterations in Mammary Epithelia and Stroma Revealed by Single-Cell RNA Sequencing
